MP_ABNORMAL_OLFACTION
Mus musculus, MSigDB 2026.2.Mm, Mammalian Phenotype Ontology

anomaly in the ability to smell

Exact source: MP:0001984

Members (52):
- Cnga4 (cyclic nucleotide gated channel alpha 4)
- Ttc8 (tetratricopeptide repeat domain 8)
- Adcy3 (adenylate cyclase 3)
- Npc1 (NPC intracellular cholesterol transporter 1)
- Ptprs (protein tyrosine phosphatase receptor type S)
- Csf1r (colony stimulating factor 1 receptor)
- Mettl3 (methyltransferase 3, N6-adenosine-methyltransferase complex catalytic subunit)
- Carns1 (carnosine synthase 1)
- Arb2a (ARB2 cotranscriptional regulator A)
- Adh7 (alcohol dehydrogenase 7 (class IV), mu or sigma polypeptide)
- Atp6v0a4 (ATPase, H+ transporting, lysosomal V0 subunit A4)
- Nxnl2 (nucleoredoxin-like 2)
- Chrna7 (cholinergic receptor, nicotinic, alpha polypeptide 7)
- H2bc21 (H2B clustered histone 21)
- Slc24a4 (solute carrier family 24 (sodium/potassium/calcium exchanger), member 4)
- Pde1c (phosphodiesterase 1C)
- Nav2 (neuron navigator 2)
- Cnga2 (cyclic nucleotide gated channel alpha 2)
- Cntnap2 (contactin associated protein-like 2)
- Rora (RAR-related orphan receptor alpha)
- Id2 (inhibitor of DNA binding 2)
- Mkks (McKusick-Kaufman syndrome)
- Pink1 (PTEN induced putative kinase 1)
- Pebp1 (phosphatidylethanolamine binding protein 1)
- Cetn2 (centrin 2)
- Chd7 (chromodomain helicase DNA binding protein 7)
- Ubr3 (ubiquitin protein ligase E3 component n-recognin 3)
- Fyn (Fyn proto-oncogene, Src family tyrosine kinase)
- Gjb4 (gap junction protein, beta 4)
- Taar4 (trace amine-associated receptor 4)
- Bbs4 (Bardet-Biedl syndrome 4)
- Adnp (activity-dependent neuroprotective protein)
- Cd36 (CD36 molecule)
- Bbs1 (Bardet-Biedl syndrome 1)
- B3gnt2 (UDP-GlcNAc:betaGal beta-1,3-N-acetylglucosaminyltransferase 2)
- Gabrr1 (gamma-aminobutyric acid type A receptor subunit rho 1)
- Nlgn3 (neuroligin 3)
- Bbs2 (Bardet-Biedl syndrome 2)
- Tert (telomerase reverse transcriptase)
- Slc18a2 (solute carrier family 18 (vesicular monoamine), member 2)
- Cep290 (centrosomal protein 290)
- Or8a1b (olfactory receptor family 8 subfamily A member 1B)
- Gfy (golgi-associated olfactory signaling regulator)
- Pten (phosphatase and tensin homolog)
- Gnal (guanine nucleotide binding protein, alpha stimulating, olfactory type)
- Scn9a (sodium channel, voltage-gated, type IX, alpha)
- Prune2 (prune homolog 2)
- Shank3 (SH3 and multiple ankyrin repeat domains 3)
- Magel2 (MAGE family member L2)
- Apoe (apolipoprotein E)
- Olfm1 (olfactomedin 1)
- Snca (synuclein, alpha)
